abnormal paranodal axoglial junction morphology
Mus musculus, Mouse Genome Informatics, Mammalian Phenotype annotations of single-gene genotypes

any structural anomaly of the structure in which the myelin sheath attaches to the axon at each end of each myelin segment; the axoglial junctions act as a diffusion barrier between the node and internode, maintaining domain-specific axolemmal membrane components

Identifier: MP:0010735
Synonyms: abnormal axoglial septate junction; abnormal paranodal septate junction morphology; abnormal PNJ
Parent terms: is a abnormal paranode morphology

Genes whose perturbation gives this phenotype (3):
- Cntnap1 (contactin associated protein-like 1): Cntnap1<shm>/Cntnap1<shm> PMID:19816196; Cntnap1<em1Bhat>/Ccr10/Cntnap1<tm1Bhat> PMID:37862170; Cntnap1<em2Bhat>/Ccr10/Cntnap1<tm1Bhat> PMID:37862170
- Epb41l3 (erythrocyte membrane protein band 4.1 like 3): Epb41l3<tm1Jkis>/Epb41l3<tm1Jkis> PMID:21632923
- Gnpat (glyceronephosphate O-acyltransferase): Gnpat<tm1Just>/Gnpat<tm1Just> PMID:19270340
